# guanine deaminase activity

Organism: Canis lupus familiaris
Source: Gene Ontology annotations
Aspect: molecular function
Evidence codes: IEA electronic annotation

Catalysis of the reaction: guanine + H2O + H+ = xanthine + NH4+.

Genes annotated directly (1):
- GDA (guanine deaminase): enables, IEA

Identifier: GO:0008892
Parent terms: is a hydrolase activity, acting on carbon-nitrogen (but not peptide) bonds, in cyclic amidines; is a deaminase activity
